CCFSTTG1
Homo sapiens, Harmonizome dataset CCLE Cell Line Gene CNV Profiles

Set type: cell line
Association: gene-cell line associations by copy number variation of gene across cell lines
Measurement: copy number variation by microarray

High copy number (30):
CDK14, CD36, FAM133B, CDK6, BYSL, MED20, GUCA1A, GUCA1B, TAF8, MRPS10, CCND3, C6orf132, USP49, MDM2, CPM, MIR33B, SREBF1, RYR3, TOM1L2, FLII, ATPAF2, ALKBH5, LLGL1, MYO15A, DRG2,
GID4, DRC3, RAI1, NUTM2A, NUTM2D

Low copy number (30):
CPSF6, MTG2, LOC100507250, SNORA70G, RAP1B, SLC35E3, ECPAS, B4GALNT2, IL22, SAXO6, IL26, IFNG, NUP107, RAB3IP, U2SURP, TERT, CDH1, FRS2, ZNF462, SMPD4, KLRC2, CD300LB, LPCAT1, TUBBP5, PGA3,
METTL24, PGA4, LOC391322, GSTT1, MZT2B
